Organism: Candida tropicalis MYA-3404
Source: Gene Ontology annotations
Aspect: molecular function
Evidence codes: IEA electronic annotation

Genes annotated directly: enables, IEA (5):
- CTRG_04361 (t-SNARE syntaxin)
- CTRG_05453 (uncharacterized protein)
- PEP12
- SSO2 (syntaxin)
- TLG2 (Tlg2p)

GO term: SNAP receptor activity
Acting as a marker to identify a membrane and interacting selectively with one or more SNAREs on another membrane to mediate membrane fusion.
Identifier: GO:0005484
Synonyms: SNARE
Parent terms: is a protein-macromolecule adaptor activity; part of fusogenic activity
